positive regulation of hematopoietic progenitor cell differentiation
Rattus norvegicus, Gene Ontology annotations

Any process that activates or increases the frequency, rate or extent of hematopoietic progenitor cell differentiation.

Identifier: GO:1901534
Synonyms: activation of haematopoietic progenitor cell differentiation; activation of haemopoietic progenitor cell differentiation; positive regulation of haematopoietic progenitor cell differentiation; positive regulation of haemopoietic progenitor cell differentiation; positive regulation of hemopoietic progenitor cell differentiation; up regulation of haematopoietic progenitor cell differentiation
Parent terms: is a positive regulation of cell differentiation; is a regulation of hematopoietic progenitor cell differentiation
Regulates: positively regulates hematopoietic progenitor cell differentiation
Child terms with annotated genes: positive regulation of hematopoietic stem cell differentiation (1); positive regulation of lymphoid progenitor cell differentiation (3)
Aspect: biological process
Evidence codes: IEA electronic annotation; ISO sequence orthology; ISS sequence or structural similarity

Genes annotated directly (3):
- Dhx36 (DEAH-box helicase 36): involved in, ISS; IEA; ISO
- Flt1 (Fms related receptor tyrosine kinase 1): acts upstream of or within, ISO
- Foxc1 (forkhead box C1): involved in, ISO

Further genes annotated to more specific terms (3):
Nudt21, Zbtb1, Znhit1
